WAY-217268
Homo sapiens, Probes & Drugs

Targets (8):
- MAPT (microtubule associated protein tau): biochemical pActivity 4.8
- NPSR1 (neuropeptide S receptor 1): biochemical pActivity 5.1
- MEN1 (menin 1): biochemical pActivity 4.95
- LEF: biochemical pActivity 4.9
- GAA (alpha glucosidase): biochemical pActivity 4.6
- FFP: biochemical pActivity 4.35
- MAPK1 (mitogen-activated protein kinase 1): biochemical pActivity 4.4
- KMT2A (lysine methyltransferase 2A): biochemical pActivity 4.95
